MCPH1
Homo sapiens, miEAA, NPInter mature

microRNAs (38):
hsa-miR-301b-3p hsa-miR-454-3p hsa-miR-93-3p hsa-miR-106b-3p hsa-miR-548b-3p hsa-miR-519a-3p hsa-miR-1255a hsa-miR-20b-3p hsa-miR-520f-3p hsa-miR-4282 hsa-miR-17-3p hsa-miR-106a-3p hsa-miR-20a-3p hsa-miR-636 hsa-miR-1255b-5p hsa-miR-302b-3p hsa-miR-27b-3p hsa-miR-130b-3p hsa-miR-19b-1-5p hsa-miR-301a-3p hsa-miR-19b-2-5p hsa-miR-519b-3p hsa-miR-3164 hsa-miR-4295 hsa-miR-130a-3p
hsa-miR-29b-2-5p hsa-miR-877-3p hsa-miR-2052 hsa-miR-218-1-3p hsa-miR-573 hsa-miR-302a-3p hsa-miR-2113 hsa-miR-519d-3p hsa-miR-19a-3p hsa-miR-145-3p hsa-miR-519c-3p hsa-miR-27a-3p hsa-miR-15b-5p
